mastoiditis
Drosophila melanogaster, Alliance of Genome Resources disease annotations

A middle ear disease characterized by an inflammation of the mucosal lining of the mastoid antrum and the mastoid air cell system inside the mastoid process.

Identifier: DOID:0060322
Synonyms: mastoiditides
Parent terms: is a osteomyelitis; is a otitis media
Evidence codes: IEA electronic annotation

Associated genes (5):
- Tehao (tehao): marker via orthology, IEA based on TLR2 (Hsa), TLR4 (Hsa)
- Toll-9 (Toll-9): marker via orthology, IEA based on TLR2 (Hsa)
- Dif (Dorsal-related immunity factor): marker via orthology, IEA based on RELA (Hsa)
- Tl (Toll): marker via orthology, IEA based on TLR2 (Hsa), TLR4 (Hsa)
- dl (dorsal): marker via orthology, IEA based on RELA (Hsa)
